DMNQ
Homo sapiens, Probes & Drugs

Targets (24):
- HIF1A (hypoxia inducible factor 1 subunit alpha): biochemical pActivity 5.1
- TDP1 (tyrosyl-DNA phosphodiesterase 1): biochemical pActivity 6.9
- MAPT (microtubule associated protein tau): biochemical pActivity 4.88
- BLM (BLM RecQ like helicase): biochemical pActivity 4.3
- LEF: biochemical pActivity 5.0
- ALOX15 (arachidonate 15-lipoxygenase): biochemical pActivity 4.8
- CYP1A2 (cytochrome P450 family 1 subfamily A member 2): biochemical pActivity 5.4
- CYP2D6 (cytochrome P450 family 2 subfamily D member 6 (gene/pseudogene)): biochemical pActivity 4.4
- CDC25A (cell division cycle 25A): biochemical pActivity 5.05
- CYP2C9 (cytochrome P450 family 2 subfamily C member 9): biochemical pActivity 4.4
- MAP2K7 (mitogen-activated protein kinase kinase 7): cellular pActivity 4.57
- CYP2C19 (cytochrome P450 family 2 subfamily C member 19): biochemical pActivity 4.5
- LMNA (lamin A/C): biochemical pActivity 5.1
- CHRM1 (cholinergic receptor muscarinic 1): biochemical pActivity 6.6
- CDC25B (cell division cycle 25B): biochemical pActivity 4.76
- POLB (DNA polymerase beta): biochemical pActivity 4.55
- HPGD (15-hydroxyprostaglandin dehydrogenase): biochemical pActivity 4.55
- CYP3A4 (cytochrome P450 family 3 subfamily A member 4): biochemical pActivity 4.7
- THPO (thrombopoietin): biochemical pActivity 5.4
- KDM4E (lysine demethylase 4E): biochemical pActivity 4.95
- ALDH1A1 (aldehyde dehydrogenase 1 family member A1): biochemical pActivity 4.85
- MTOR (mechanistic target of rapamycin kinase): cellular pActivity 4.7
- GMNN (geminin DNA replication inhibitor): biochemical pActivity 4.65
- TP53 (tumor protein p53): biochemical pActivity 5.3
